Disease: bronchiectasis 2
Species: Caenorhabditis elegans
Database: Alliance of Genome Resources disease annotations
Description: A bronchiectasis that has material basis in mutation in the gene encoding the alpha subunit of the epithelial sodium channel.
Identifier: DOID:0080527
Synonyms: BESC2; Bronchiectasis with or without Elevated Sweat Chloride 2; IDIOPATHIC BRONCHIECTASIS
Parent terms: is a autosomal dominant disease; is a bronchiectasis
Evidence codes: IEA electronic annotation

Associated genes (5):
- mec-10 (Degenerin mec-10): implicated via orthology, IEA based on SCNN1A (Hsa)
- del-4 (Amiloride-sensitive sodium channel): implicated via orthology, IEA based on SCNN1A (Hsa)
- unc-8 (Degenerin unc-8): implicated via orthology, IEA based on SCNN1A (Hsa)
- mec-4 (Degenerin mec-4): implicated via orthology, IEA based on SCNN1A (Hsa)
- del-1 (Amiloride-sensitive sodium channel subunit alpha;Degenerin del-1): implicated via orthology, IEA based on SCNN1A (Hsa)
